Organism: Gallus gallus
Source: Gene Ontology annotations
Aspect: biological process
Evidence codes: IEA electronic annotation

Genes annotated directly (1):
- EPHA4 (EPH receptor A4): involved in, IEA

Further genes annotated to more specific terms (7):
CRTAC1, EFNA5, EPHA3, EPHA5, EPHB2, EPHB3, SEMA3A

GO term: neuron projection fasciculation
The collection of neuronal projections into a bundle of rods, known as a fascicle.
Identifier: GO:0106030
Parent terms: is a neuron projection development
Child terms with annotated genes: axonal fasciculation (8)
